Gene set: PMC11357267__F3
Species: Homo sapiens
Database: Harmonizome dataset PFOCR Pathway Figure Associations 2024
Description: Pathways altered in chickens vaccinated with GII (Pathway Figure Optical Character Recognition, )
Study: PMC11357267
Link: https://pfocr.wikipathways.org/figures/PMC11357267__F3.html
Set type: pathway
Association: protein-pathway associations extracted from figures in published literature
Measurement: association by literature curation

Genes (14):
AMFR, ATF4, ATF6, BCL2, CALR, CANX, EBP, EIF2A, OS9, SCAP, SEL1L, TRAF2, VCP, XBP1
